regulation of nucleoside metabolic process
Homo sapiens, Harmonizome dataset GO Biological Process Annotations 2015

Any process that modulates the frequency, rate or extent of the chemical reactions and pathways involving nucleosides. (Gene Ontology, GO_0009118)

Link: http://amigo.geneontology.org/amigo/term/GO:0009118
Set type: biological process

Genes (14):
- ATP7A (ATPase copper transporting alpha)
- UQCC2 (ubiquinol-cytochrome c reductase complex assembly factor 2)
- SLC25A23 (solute carrier family 25 member 23)
- MLXIPL (MLX interacting protein like)
- SLC25A33 (solute carrier family 25 member 33)
- FLCN (folliculin)
- PPIF (peptidylprolyl isomerase F)
- PPARGC1A (PPARG coactivator 1 alpha)
- PINK1 (PTEN induced kinase 1)
- DNAJC15 (DnaJ heat shock protein family (Hsp40) member C15)
- PARK7 (Parkinsonism associated deglycase)
- SNCA (synuclein alpha)
- PID1 (phosphotyrosine interaction domain containing 1)
- ATP5IF1 (ATP synthase inhibitory factor subunit 1)
